Organism: Rattus norvegicus
Source: Gene Ontology annotations
Aspect: biological process
Evidence codes: IBA biological aspect of ancestor; IDA direct assay; IEA electronic annotation; IMP mutant phenotype; ISO sequence orthology; ISS sequence or structural similarity

Genes annotated directly (18):
- Celf1 (CUGBP, Elav-like family member 1): acts upstream of or within, ISO | involved in, IBA; ISO
- Srsf6 (serine and arginine rich splicing factor 6): involved in, ISS; IEA; ISO
- Rbmx (RNA binding motif protein, X-linked): involved in, IMP PMID:19282290; IEA
- Celf3 (CUGBP, Elav-like family member 3): involved in, IBA
- Khdc4 (KH domain containing 4, pre-mRNA splicing factor): involved in, IBA; IEA; ISO
- Luc7l1 (LUC7 pre-mRNA splicing factor like 1): involved in, IEA; IBA
- Celf4 (CUGBP, Elav-like family member 4): acts upstream of or within, ISO
- Rbmxl1 (Rbmx like 1): involved in, IDA PMID:19282290; IEA
- Ptbp2 (polypyrimidine tract binding protein 2): acts upstream of or within, ISO
- Celf5 (CUGBP, Elav-like family member 5): involved in, IBA
- Luc7l2 (LUC7 pre-mRNA splicing factor like 2): involved in, IEA; IBA
- Celf2 (CUGBP, Elav-like family member 2): acts upstream of or within, ISO | involved in, IBA; ISO
- Setx (senataxin): involved in, IEA; ISO
- Ythdc1 (YTH N6-methyladenosine RNA binding protein C1): involved in, ISS; ISO
- Srsf10 (serine and arginine rich splicing factor 10): involved in, IEA; ISO
- Mbnl1 (muscleblind-like splicing regulator 1): acts upstream of or within, ISO
- Puf60 (poly-U binding splicing factor 60): involved in, IBA
- Nol3 (nucleolar protein 3): involved in, ISS; ISO

Genes annotated directly: involved in, IEA (5):
- Rbmy1j (RNA binding motif protein, Y-linked, family 1, member J)
- Luc7l3 (LUC7 pre-mRNA splicing factor like 3)
- Rbmxl1b (Rbmx like 1B)
- Rbmxl2 (Rbmx like 2)
- Luc7l-ps3 (LUC7 pre-mRNA splicing factor like, pseudogene 3)

Further genes annotated to more specific terms (99):
- LOC120097590 (U11 spliceosomal RNA)
- LOC120098406 (U6atac minor spliceosomal RNA)
- Rnvu1-34 (RNA, variant U1 small nuclear 34)
- LOC120097302 (U1 spliceosomal RNA)
- LOC120093427 (U11 spliceosomal RNA)
- LOC120093346 (U1 spliceosomal RNA)
- LOC120101333 (U1 spliceosomal RNA)
- LOC120098443 (U1 spliceosomal RNA)
- LOC120099250 (U1 small nuclear ribonucleoprotein C-like)
- LOC120096753 (U1 spliceosomal RNA)
- Rnvu1-27 (RNA, variant U1 small nuclear 27)
- LOC120093379 (U1 spliceosomal RNA)
- LOC120093302 (U1 spliceosomal RNA)
- LOC120095465 (U6atac minor spliceosomal RNA)
- Rnu1-24 (RNA, U1 small nuclear 24)
- LOC120102644 (U11 spliceosomal RNA)
- LOC120103235 (U1 spliceosomal RNA)
- LOC120093324 (U1 spliceosomal RNA)
- LOC120103354 (U6atac minor spliceosomal RNA)
- LOC120102023 (U1 spliceosomal RNA)
- Rnu1-39 (RNA, U1 small nuclear 39)
- Rnvu1-33l1 (RNA, variant U1 small nuclear 33 like 1)
- LOC120094938 (U1 spliceosomal RNA)
- LOC120101322 (U1 spliceosomal RNA)
- Snrpc (small nuclear ribonucleoprotein polypeptide C)
- LOC120096423 (U4atac minor spliceosomal RNA)
- Prpf39 (pre-mRNA processing factor 39)
- LOC120103286 (U11 spliceosomal RNA)
- U1
- Rnu1-83 (RNA, U1 small nuclear 83)
- LOC120102668 (U1 spliceosomal RNA)
- LOC120093313 (U1 spliceosomal RNA)
- Rnvu1-4 (RNA, variant U1 small nuclear 4)
- LOC120095407 (U1 spliceosomal RNA)
- Rnvu1-2a (RNA, variant U1 small nuclear 2A)
- LOC120095385 (U1 spliceosomal RNA)
- LOC120098346 (U1 spliceosomal RNA)
- LOC120093942 (U1 spliceosomal RNA)
- LOC120094945 (U6atac minor spliceosomal RNA)
- LOC120099527 (U6atac minor spliceosomal RNA)
- LOC120101381 (U1 spliceosomal RNA)
- LOC120098041 (U1 spliceosomal RNA)
- LOC120099425 (U1 spliceosomal RNA)
- LOC120101288 (U1 spliceosomal RNA)
- LOC120094884 (U1 spliceosomal RNA)
- Slu7 (spliceosome associated SLU7)
- LOC120101369 (U6atac minor spliceosomal RNA)
- Rnvu1-6 (RNA, variant U1 small nuclear 6)
- LOC120094020 (U6atac minor spliceosomal RNA)
- LOC120101367 (U6atac minor spliceosomal RNA)
- LOC120099436 (U1 spliceosomal RNA)
- LOC120103202 (U1 spliceosomal RNA)
- LOC120094894 (U1 spliceosomal RNA)
- LOC120102001 (U1 spliceosomal RNA)
- LOC120095396 (U1 spliceosomal RNA)
- LOC120101299 (U1 spliceosomal RNA)
- LOC120101355 (U1 spliceosomal RNA)
- LOC120102097 (U6atac minor spliceosomal RNA)
- LOC120095762 (U1 spliceosomal RNA)
- Psip1 (PC4 and SRSF1 interacting protein 1)
- Srsf1 (serine and arginine rich splicing factor 1)
- LOC120101383 (U1 spliceosomal RNA)
- Rnu1-149 (RNA, U1 small nuclear 149)
- LOC120102096 (U6atac minor spliceosomal RNA)
- Rnu1-140 (RNA, U1 small nuclear 140)
- Rnu6atac (RNA, U6atac small nuclear)
- Srsf12 (serine and arginine rich splicing factor 12)
- LOC120102679 (U1 spliceosomal RNA)
- LOC120099526 (U6atac minor spliceosomal RNA)
- LOC120095751 (U1 spliceosomal RNA)
- LOC120097275 (U6atac minor spliceosomal RNA)
- LOC120100178 (U1 spliceosomal RNA)
- LOC120094525 (U6atac minor spliceosomal RNA)
- LOC120097629 (U6atac minor spliceosomal RNA)
- LOC120096835 (U6atac minor spliceosomal RNA)
- LOC120094898 (U11 spliceosomal RNA)
- Rnu11-3 (RNA, U11 small nuclear 3)
- LOC120102657 (U1 spliceosomal RNA)
- LOC120093291 (U1 spliceosomal RNA)
- LOC120101379 (U1 spliceosomal RNA)
- Rnvu1-15 (RNA, variant U1 small nuclear 15)
- LOC120097291 (U1 spliceosomal RNA)
- Rnu1-80 (RNA, U1 small nuclear 80)
- LOC120099458 (U1 spliceosomal RNA)
- Isy1 (ISY1 spliceosome associated protein)
- LOC120095432 (U11 spliceosomal RNA)
- Rnu1-136 (RNA, U1 small nuclear 136)
- LOC120094905 (U1 spliceosomal RNA)
- LOC120099466 (U11 spliceosomal RNA)
- LOC120093953 (U1 spliceosomal RNA)
- LOC120101310 (U1 spliceosomal RNA)
- LOC120093335 (U1 spliceosomal RNA)
- Sfswap (splicing factor SWAP)
- LOC120097274 (U6atac minor spliceosomal RNA)
- LOC120093963 (U1 spliceosomal RNA)
- LOC120095418 (U1 spliceosomal RNA)
- LOC120096461 (U1 spliceosomal RNA)
- Rnvu1-17 (RNA, variant U1 small nuclear 17)
- LOC120100156 (U1 spliceosomal RNA)

GO term: mRNA splice site recognition
Selection of a splice site by components of the assembling spliceosome.
Identifier: GO:0006376
Parent terms: is a protein-RNA complex assembly; part of spliceosomal complex assembly
Child terms with annotated genes: mRNA 3'-splice site recognition (2); mRNA 5'-splice site recognition (97)
